Organism: Sus scrofa
Source: Gene Ontology annotations
Aspect: biological process
Evidence codes: IBA biological aspect of ancestor; IEA electronic annotation

Genes annotated directly (1):
- CATSPER1 (cation channel sperm associated 1): involved in, IBA

Genes annotated directly: involved in, IEA (5):
BBS1 MKKS GAS2L2 CFAP20 TTLL6

GO term: regulation of cilium beat frequency involved in ciliary motility
Any process that modulates the frequency of cilium beating involved in ciliary motility.
Identifier: GO:0060296
Parent terms: is a regulation of cilium beat frequency; is a regulation of cilium movement involved in cell motility; is a regulation of biological quality
